Lewy body-like hyaline inclusion
Homo sapiens, Enrichr library Jensen COMPARTMENTS

Set type: proteins located in a subcellular compartment
Resource: http://compartments.jensenlab.org/

Genes (24):
- ALS2 (alsin Rho guanine nucleotide exchange factor ALS2)
- ATXN1 (ataxin 1)
- BBS2 (Bardet-Biedl syndrome 2)
- CCS (copper chaperone for superoxide dismutase)
- CNOT2 (CCR4-NOT transcription complex subunit 2)
- CST3 (cystatin C)
- DVL1 (dishevelled segment polarity protein 1)
- ELANE (elastase, neutrophil expressed)
- FUS (FUS DNA/RNA binding protein)
- GLG1 (golgi glycoprotein 1)
- GLUL (glutamate-ammonia ligase)
- GPX1 (glutathione peroxidase 1)
- HECW1 (HECT, C2 and WW domain containing E3 ubiquitin protein ligase 1)
- HTRA2 (HtrA serine peptidase 2)
- MET (MET proto-oncogene, receptor tyrosine kinase)
- PDGFB (platelet derived growth factor subunit B)
- PRDX2 (peroxiredoxin 2)
- SERPINA7 (serpin family A member 7)
- SOD1 (superoxide dismutase 1)
- TARDBP (TAR DNA binding protein)
- UBE3A (ubiquitin protein ligase E3A)
- YWHAB (tyrosine 3-monooxygenase/tryptophan 5-monooxygenase activation protein beta)
- YWHAG (tyrosine 3-monooxygenase/tryptophan 5-monooxygenase activation protein gamma)
- YWHAZ (tyrosine 3-monooxygenase/tryptophan 5-monooxygenase activation protein zeta)
